TPRX1 (tetrapeptide repeat homeobox 1)
Homo sapiens, ChEA3, ARCHS4 co-expression library

Content: the 300 genes whose expression follows the factor's most closely across public RNA-seq samples

Co-expressed genes (300):
PRAMEF15, ZSCAN5B, TPRX2, PRAMEF6, PRAMEF19, PRAMEF27, DUXA, PRAMEF4, PRAMEF5, PRAMEF25, PRAMEF18, PRAMEF9, PRAMEF22, PRAMEF26, ZNF735, HNRNPCL3, PRAMEF11, PRAMEF20, KHDC1P1, KLF17, ZNF280A, C1DP2, ZIM3, BECN2, FOXR1,
UBTFL5, LEUTX, C1DP4, DUXB, ZSCAN4, DPRX, MBD3L2, PRAMEF17, ZNF723, ARGFX, ZNF679, BRDT, HNRNPCL4, UBTFL3, PRR23B, DPPA3P2, TRIM75, DPPA3, HNRNPCL1, CCNE1, KHDC1L, SNAI1P1, SOX15, PRSS58, HNRNPCL2,
MBD3L5, TRIM60, KHDC3L, SSU72L5, ATP1B3P1, ARL4D, PRAMEF33, IL17B, ACTL8, UBTFL2, PRAMEF35P, PRAMEF10, SSU72L2, DPPA5, MFSD2A, ATP5PBP7, UBTFL1, SSU72L3, PKD1L3, PRAMEF12, PRELID3BP4, NANOGNB, FIGLA, GIP, SSU72L6,
PRAMEF30P, SSU72L4, ALG1L15P, NAA11, CCNA1, PDCL3, GATA6, GDF9, SIAH1, ZNF296, SSX4, SSX4B, MKRN4P, BIK, ZNF728, SNAPC2, PRAMEF14, MBD3L3, MAJIN, CFAP58, SERTAD3, RFPL4A, ALPG, TRIM61, FAM151A,
GINS3, OOSP2, GPATCH3, ZNF705D, TCF24, EIF4A3P1, TMEM92, PRAMEF36P, PRAMEF28P, RPS17P11, C1DP3, FRAT2, ZNF733P, MBD3L4, PRSS41, TRIAP1P1, PRAMEF2, ABCC6P1, SSX2, ZP4, RFPL4AL1, AMD1, ZNF734P, TRIM51BP, TRIM64FP,
RFPL2, LYPD4, ZP2, ELOBP2, YRDC, MFAP1, RFPL1, HDGFL1, AURKC, PRAMEF34P, SLC6A5, CT47B1, DPPA2, KDM4E, VN2R19P, MAGEA12, SPMIP9, SSU72L1, CCNB1, PABPN1L, PRAMEF8, SLC35E4, ZNF534, PADI6, SSX6P,
ZNF394, ZNF479, MAGEA2, NLRP13, YY1, HYLS1, RRM2, SSX2B, KHDC1, TOR1B, H1-7, TRIM64DP, SERTAD1, BZW1P2, NUFIP1, UBE2C, CPEB1, IGHEP1, NRBF2, OR8G5, MED26, KLHL11, PRAMEF1, YPEL2, ZNF705G,
CUL2, TAFA3, TAS1R1, PRAMEF13, OOEP, IZUMO1R, EID3, TFB2M, SPATA2, HHLA2, ZNF716, TRIM51FP, FBXO5, FMR1NB, FAM162B, CCDC178, ZNF597, TIMM8A, CENPA, DDIAS, DNAJC15, ZSCAN5C, USP7, TBPL1, DDI2,
MAGEA6, METTL21A, MSRA, CDR2, FBXO36P1, DBR1, NLRP4, PRAMEF31P, H1-1, RHEBL1, UBTFL6, MEIKIN, IGHVII-44-2, POLR1G, RSPH10B, CDKN2AIP, NOL9, SPG7, ZNF581, MED15P1, ABCF2, RPL10L, PRR23A, RBMY1J, PTGR3,
HIPK4, TEX19, WDR47, MPC1L, FOXO1B, FAM90A28P, ZNF668, OR8G3, TAF13, LRRC38, B3GNT7, TRIM53AP, CDC25A, ORC6, RFK, STIL, NAALADL2, TOPORS, RPS13, HJURP, ULK2, DCLRE1B, MT-ND1, CLP1, ESS2,
CT47A10, CT47A2, CT47A3, CT47A4, CT47A5, CT47A8, CT47A9, SPMAP2, EIF1AD, ZNF878, HSF2BP, WDR45, CCNYL1, EIF4A3, SPDYC, ZFAND5, SAP18, ZP3, RPP25, ZFYVE1, ATG14, ATG3, RNF4, PCP4L1, ZNF707,
ZNF705A, ZIK1, GBX2, PARL, FBXL12, DUSP18, NLRP11, YTHDF2, RPSAP3, PHAX, CEP85L, KIF2C, EIF5, CLPP, AKAP8, LARP1B, C2CD3, NIP7, ZNF676, KLF5, GFOD1, ATG5, FAM90A23, TLE6, MAGEA3
